# TILUDRONIC ACID

Organism: Homo sapiens
Source: Probes & Drugs

Targets (31):
- ATP6AP1 (ATPase H+ transporting accessory protein 1): inhibitor
- ATP6V0A1 (ATPase H+ transporting V0 subunit a1): inhibitor
- ATP6V0A2 (ATPase H+ transporting V0 subunit a2): inhibitor
- ATP6V0A4 (ATPase H+ transporting V0 subunit a4): inhibitor
- ATP6V0B (ATPase H+ transporting V0 subunit b): inhibitor
- ATP6V0C (ATPase H+ transporting V0 subunit c): inhibitor
- ATP6V0D1 (ATPase H+ transporting V0 subunit d1): inhibitor
- ATP6V0D2 (ATPase H+ transporting V0 subunit d2): inhibitor
- ATP6V0E1 (ATPase H+ transporting V0 subunit e1): inhibitor
- ATP6V0E2 (ATPase H+ transporting V0 subunit e2): inhibitor
- ATP6V1A (ATPase H+ transporting V1 subunit A): inhibitor
- ATP6V1B1 (ATPase H+ transporting V1 subunit B1): inhibitor
- ATP6V1B2 (ATPase H+ transporting V1 subunit B2): inhibitor
- ATP6V1C1 (ATPase H+ transporting V1 subunit C1): inhibitor
- ATP6V1C2 (ATPase H+ transporting V1 subunit C2): inhibitor
- ATP6V1D (ATPase H+ transporting V1 subunit D): inhibitor
- ATP6V1E1 (ATPase H+ transporting V1 subunit E1): inhibitor
- ATP6V1E2 (ATPase H+ transporting V1 subunit E2): inhibitor
- ATP6V1F (ATPase H+ transporting V1 subunit F): inhibitor
- ATP6V1G1 (ATPase H+ transporting V1 subunit G1): inhibitor
- ATP6V1G2 (ATPase H+ transporting V1 subunit G2): inhibitor
- ATP6V1G3 (ATPase H+ transporting V1 subunit G3): inhibitor
- ATP6V1H (ATPase H+ transporting V1 subunit H): inhibitor
- MMP1 (matrix metallopeptidase 1): cellular pActivity 4.3
- MMP14 (matrix metallopeptidase 14): biochemical pActivity 4.52
- MMP2 (matrix metallopeptidase 2): inhibitor; biochemical pActivity 5.14
- MMP8 (matrix metallopeptidase 8): biochemical pActivity 4.5
- PTPN12 (protein tyrosine phosphatase non-receptor type 12): inhibitor
- PTPN6 (protein tyrosine phosphatase non-receptor type 6): inhibitor
- PTPRE (protein tyrosine phosphatase receptor type E): inhibitor
- TCIRG1 (T cell immune regulator 1, ATPase H+ transporting V0 subunit a3): inhibitor
